Organism: Homo sapiens
Source: miEAA, miRWalk GO mature

microRNAs (9):
hsa-miR-146a-5p, hsa-miR-155-5p, hsa-miR-224-5p, hsa-miR-26b-5p, hsa-miR-335-5p, hsa-miR-486-5p, hsa-miR-505-5p, hsa-miR-93-5p, hsa-miR-98-5p

microRNA set: GO2000353 positive regulation of endothelial cell apoptotic process
